anion binding
Rattus norvegicus, Gene Ontology annotations

Binding to an anion, a charged atom or group of atoms with a net negative charge.

Identifier: GO:0043168
Parent terms: is a ion binding
Child terms with annotated genes: inositol hexakisphosphate binding (6); phosphatidylserine binding (70); UTP binding (3); CTP binding (2); ATP binding (1297); GTP binding (344); phosphatidylinositol-3,4,5-trisphosphate binding (46); FMN binding (16); phosphatidylinositol-5-phosphate binding (22); AMP binding (20); GMP binding (4); GDP binding (75); pyridoxal phosphate binding (54); cAMP binding (22); cGMP binding (12); thiamine pyrophosphate binding (8); phosphopantetheine binding (1); chloride ion binding (12); carboxylic acid binding (220); dATP binding (4); dGTP binding (1); phosphatidylinositol binding (112); ethanol binding (2); cyclic-di-GMP binding (1); lysophosphatidic acid binding (8); S-nitrosoglutathione binding (1); phosphate ion binding (13); sulfate binding (4); alkanesulfonate binding (2); glutathione binding (19); ADP binding (46); inositol 1,3,4,5 tetrakisphosphate binding (5); suramin binding (2); 3'-phosphoadenosine 5'-phosphosulfate binding (5); flavin adenine dinucleotide binding (95); 2',3'-cyclic GMP-AMP binding (2); fructose-6-phosphate binding (5); phosphatidylinositol-4-phosphate binding (35); phosphatidic acid binding (26); NADP+ binding (7); NADPH binding (20); NAD+ binding (18); NADH binding (5); inositol 1,4,5 trisphosphate binding (15); bicarbonate binding (1); ADP-D-ribose binding (3); coenzyme A binding (6); acyl-CoA binding (27); phosphatidylglycerol binding (19); ceramide 1-phosphate binding (6); riboflavin binding (1); phosphatidylinositol bisphosphate binding (127); enterobactin binding (2); Ac-Asp-Glu binding (1)
Aspect: molecular function
Further genes annotated only to more specific terms: 2432
Evidence codes: IDA direct assay; IEA electronic annotation

Genes annotated directly (1):
- Tg (thyroglobulin): enables, IDA PMID:1138879

Genes annotated directly: enables, IEA (4):
Adap1, Nod2, Plcd1, Ucp1
